# Pathways of neurodegeneration - multiple diseases

Organism: Mus musculus
Source: miEAA, KEGG mature

microRNAs (356):
mmu-let-7a-5p, mmu-let-7b-5p, mmu-let-7c-5p, mmu-let-7d-5p, mmu-let-7e-5p, mmu-let-7f-5p, mmu-let-7g-5p, mmu-let-7i-5p, mmu-miR-101a-3p, mmu-miR-101b-3p, mmu-miR-101c, mmu-miR-103-3p, mmu-miR-105, mmu-miR-106a-5p, mmu-miR-106b-5p, mmu-miR-107-3p, mmu-miR-10a-5p, mmu-miR-10b-5p, mmu-miR-1187, mmu-miR-1188-5p, mmu-miR-1192, mmu-miR-1195, mmu-miR-1197-3p, mmu-miR-1198-5p, mmu-miR-1199-5p,
mmu-miR-122-5p, mmu-miR-1224-5p, mmu-miR-124-3p, mmu-miR-1251-5p, mmu-miR-125b-5p, mmu-miR-1264-3p, mmu-miR-126a-3p, mmu-miR-126a-5p, mmu-miR-128-3p, mmu-miR-129-1-3p, mmu-miR-129-2-3p, mmu-miR-129-5p, mmu-miR-130a-3p, mmu-miR-130b-3p, mmu-miR-132-3p, mmu-miR-133a-3p, mmu-miR-134-5p, mmu-miR-135a-5p, mmu-miR-136-5p, mmu-miR-139-5p, mmu-miR-140-5p, mmu-miR-141-3p, mmu-miR-142a-3p, mmu-miR-142a-5p, mmu-miR-143-3p,
mmu-miR-143-5p, mmu-miR-144-3p, mmu-miR-145a-5p, mmu-miR-146a-3p, mmu-miR-146a-5p, mmu-miR-146b-5p, mmu-miR-148a-3p, mmu-miR-148b-3p, mmu-miR-149-5p, mmu-miR-150-5p, mmu-miR-152-3p, mmu-miR-153-3p, mmu-miR-154-5p, mmu-miR-155-5p, mmu-miR-15a-5p, mmu-miR-15b-5p, mmu-miR-16-5p, mmu-miR-17-5p, mmu-miR-181a-5p, mmu-miR-181b-5p, mmu-miR-181c-5p, mmu-miR-181d-5p, mmu-miR-183-5p, mmu-miR-1839-5p, mmu-miR-184-3p,
mmu-miR-185-5p, mmu-miR-188-3p, mmu-miR-188-5p, mmu-miR-1894-5p, mmu-miR-1896, mmu-miR-1897-3p, mmu-miR-1897-5p, mmu-miR-1898, mmu-miR-1904, mmu-miR-1906, mmu-miR-1907, mmu-miR-190a-5p, mmu-miR-194-5p, mmu-miR-1941-3p, mmu-miR-1941-5p, mmu-miR-1943-5p, mmu-miR-1953, mmu-miR-1954, mmu-miR-1955-3p, mmu-miR-1958, mmu-miR-195a-5p, mmu-miR-1961, mmu-miR-196a-5p, mmu-miR-196b-5p, mmu-miR-1971,
mmu-miR-1981-5p, mmu-miR-1983, mmu-miR-199a-3p, mmu-miR-19a-3p, mmu-miR-19b-3p, mmu-miR-1a-3p, mmu-miR-1b-5p, mmu-miR-200a-3p, mmu-miR-200b-3p, mmu-miR-200c-3p, mmu-miR-202-3p, mmu-miR-203-3p, mmu-miR-203-5p, mmu-miR-204-5p, mmu-miR-205-5p, mmu-miR-206-3p, mmu-miR-20a-5p, mmu-miR-210-3p, mmu-miR-212-3p, mmu-miR-214-3p, mmu-miR-216a-5p, mmu-miR-216b-5p, mmu-miR-217-5p, mmu-miR-218-5p, mmu-miR-2183,
mmu-miR-219a-5p, mmu-miR-21a-3p, mmu-miR-21a-5p, mmu-miR-221-3p, mmu-miR-223-3p, mmu-miR-224-5p, mmu-miR-23a-3p, mmu-miR-23a-5p, mmu-miR-23b-3p, mmu-miR-24-3p, mmu-miR-25-3p, mmu-miR-26a-5p, mmu-miR-26b-5p, mmu-miR-27a-3p, mmu-miR-27b-3p, mmu-miR-290a-5p, mmu-miR-291a-3p, mmu-miR-291b-3p, mmu-miR-292a-5p, mmu-miR-294-3p, mmu-miR-295-3p, mmu-miR-296-3p, mmu-miR-297a-5p, mmu-miR-297b-3p, mmu-miR-297b-5p,
mmu-miR-297c-5p, mmu-miR-298-5p, mmu-miR-29b-3p, mmu-miR-301a-3p, mmu-miR-301b-3p, mmu-miR-302a-3p, mmu-miR-302b-3p, mmu-miR-302d-3p, mmu-miR-3058-5p, mmu-miR-3059-5p, mmu-miR-3064-3p, mmu-miR-3064-5p, mmu-miR-3065-5p, mmu-miR-3069-3p, mmu-miR-3072-3p, mmu-miR-3075-5p, mmu-miR-3079-5p, mmu-miR-3082-5p, mmu-miR-3085-3p, mmu-miR-3086-3p, mmu-miR-3087-3p, mmu-miR-3089-5p, mmu-miR-3095-3p, mmu-miR-3095-5p, mmu-miR-3098-3p,
mmu-miR-3099-3p, mmu-miR-30a-5p, mmu-miR-30b-3p, mmu-miR-30b-5p, mmu-miR-30c-5p, mmu-miR-30d-5p, mmu-miR-30e-5p, mmu-miR-31-5p, mmu-miR-3102-3p, mmu-miR-3105-3p, mmu-miR-3106-5p, mmu-miR-3108-5p, mmu-miR-3110-5p, mmu-miR-3113-5p, mmu-miR-32-5p, mmu-miR-322-5p, mmu-miR-323-3p, mmu-miR-323-5p, mmu-miR-324-3p, mmu-miR-329-3p, mmu-miR-331-5p, mmu-miR-337-3p, mmu-miR-338-5p, mmu-miR-339-5p, mmu-miR-340-3p,
mmu-miR-340-5p, mmu-miR-344-3p, mmu-miR-344d-3p, mmu-miR-344e-3p, mmu-miR-344f-5p, mmu-miR-345-3p, mmu-miR-3470a, mmu-miR-3470b, mmu-miR-3471, mmu-miR-3473a, mmu-miR-3473c, mmu-miR-34a-5p, mmu-miR-34b-5p, mmu-miR-350-3p, mmu-miR-351-5p, mmu-miR-3572-3p, mmu-miR-362-3p, mmu-miR-362-5p, mmu-miR-363-3p, mmu-miR-367-3p, mmu-miR-369-3p, mmu-miR-370-3p, mmu-miR-374b-5p, mmu-miR-376c-3p, mmu-miR-377-3p,
mmu-miR-378a-3p, mmu-miR-381-3p, mmu-miR-384-3p, mmu-miR-384-5p, mmu-miR-3966, mmu-miR-410-3p, mmu-miR-410-5p, mmu-miR-412-3p, mmu-miR-421-5p, mmu-miR-423-3p, mmu-miR-425-5p, mmu-miR-429-3p, mmu-miR-431-5p, mmu-miR-434-3p, mmu-miR-448-3p, mmu-miR-449a-5p, mmu-miR-451a, mmu-miR-452-3p, mmu-miR-452-5p, mmu-miR-463-3p, mmu-miR-466a-3p, mmu-miR-466a-5p, mmu-miR-466b-3p, mmu-miR-466c-3p, mmu-miR-466d-3p,
mmu-miR-466d-5p, mmu-miR-466e-3p, mmu-miR-466e-5p, mmu-miR-466f-3p, mmu-miR-466h-3p, mmu-miR-466i-3p, mmu-miR-466i-5p, mmu-miR-466k, mmu-miR-466l-3p, mmu-miR-466l-5p, mmu-miR-466m-3p, mmu-miR-466n-3p, mmu-miR-466n-5p, mmu-miR-466o-3p, mmu-miR-466p-3p, mmu-miR-466p-5p, mmu-miR-466q, mmu-miR-467a-5p, mmu-miR-467f, mmu-miR-467g, mmu-miR-489-3p, mmu-miR-491-5p, mmu-miR-495-3p, mmu-miR-497a-5p, mmu-miR-499-5p,
mmu-miR-503-5p, mmu-miR-504-5p, mmu-miR-5101, mmu-miR-5104, mmu-miR-511-3p, mmu-miR-511-5p, mmu-miR-5110, mmu-miR-5116, mmu-miR-5119, mmu-miR-5121, mmu-miR-5125, mmu-miR-5127, mmu-miR-5135, mmu-miR-539-3p, mmu-miR-541-5p, mmu-miR-544-5p, mmu-miR-546, mmu-miR-574-5p, mmu-miR-590-3p, mmu-miR-592-5p, mmu-miR-599, mmu-miR-654-3p, mmu-miR-664-3p, mmu-miR-665-3p, mmu-miR-666-3p,
mmu-miR-667-3p, mmu-miR-669a-3-3p, mmu-miR-669a-3p, mmu-miR-669c-3p, mmu-miR-669d-5p, mmu-miR-669e-5p, mmu-miR-669f-3p, mmu-miR-669h-3p, mmu-miR-669i, mmu-miR-669j, mmu-miR-669k-3p, mmu-miR-669m-3p, mmu-miR-669n, mmu-miR-669o-3p, mmu-miR-672-3p, mmu-miR-673-5p, mmu-miR-675-3p, mmu-miR-680, mmu-miR-681, mmu-miR-684, mmu-miR-690, mmu-miR-692, mmu-miR-693-5p, mmu-miR-694, mmu-miR-697,
mmu-miR-703, mmu-miR-706, mmu-miR-709, mmu-miR-712-5p, mmu-miR-741-3p, mmu-miR-742-3p, mmu-miR-743a-3p, mmu-miR-743b-3p, mmu-miR-758-3p, mmu-miR-760-5p, mmu-miR-761, mmu-miR-764-5p, mmu-miR-7a-1-3p, mmu-miR-7a-2-3p, mmu-miR-7b-5p, mmu-miR-804, mmu-miR-876-5p, mmu-miR-878-3p, mmu-miR-882, mmu-miR-883a-3p, mmu-miR-883a-5p, mmu-miR-883b-3p, mmu-miR-883b-5p, mmu-miR-9-5p, mmu-miR-92a-2-5p,
mmu-miR-92a-3p, mmu-miR-92b-3p, mmu-miR-93-5p, mmu-miR-935, mmu-miR-98-5p, mmu-miR-99b-5p
